Organism: Caenorhabditis elegans
Source: Alliance of Genome Resources disease annotations
Evidence codes: IEA electronic annotation

Associated genes (15):
- cmd-1 (Calmodulin;EF-hand domain-containing protein): implicated via orthology, IEA based on CALM3 (Hsa)
- fhod-1 (FH1/FH2 domain-containing protein 3;FH1/FH2 domain-containing protein 3-like;Formin HOmology Domain): implicated via orthology, IEA based on FHOD3 (Hsa)
- lev-11 (Levamisole resistant protein 11;Tropomyosin;Tropomyosin isoforms a/b/d/f;Tropomyosin isoforms c/e): implicated via orthology, IEA based on TPM1 (Hsa)
- mlc-1 (Myosin regulatory light chain 1): implicated via orthology, IEA based on MYL2 (Hsa)
- mlc-2 (Myosin regulatory light chain 2): implicated via orthology, IEA based on MYL2 (Hsa)
- mlc-4 (Myosin regulatory light chain): implicated via orthology, IEA based on MYL9 (Hsa)
- mup-2 (Troponin T): implicated via orthology, IEA based on TNNT2 (Hsa)
- myo-1 (Myosin-1): implicated via orthology, IEA based on Mhc (Dme)
- myo-2 (Myosin-2): implicated via orthology, IEA based on Mhc (Dme)
- myo-3 (Myosin-3): implicated via orthology, IEA based on Mhc (Dme)
- myo-5 (MYOsin heavy chain structural genes): implicated via orthology, IEA based on Mhc (Dme)
- tnt-2 (Troponin T): implicated via orthology, IEA based on TNNT2 (Hsa)
- tnt-3 (TropoNin T;Troponin T): implicated via orthology, IEA based on TNNT2 (Hsa)
- tnt-4 (Troponin T, skeletal muscle): implicated via orthology, IEA based on TNNT2 (Hsa)
- unc-54 (Myosin-4): implicated via orthology, IEA based on Mhc (Dme)

Further genes annotated to more specific terms (18):
- tni-3 (Troponin I 3)
- unc-27 (Troponin I 2)
- igdb-2 (Ig-like and fibronectin type-III domain-containing protein 2)
- act-4 (Actin;Actin-4)
- deb-1 (Vinculin)
- spe-15 (Myosin VI cargo binding domain-containing protein;Myosin motor domain-containing protein)
- tni-1 (Troponin I 1)
- tni-4 (Troponin I 4)
- unc-22 (Twitchin;non-specific serine/threonine protein kinase)
- act-1 (Actin-1)
- hum-8 (Myosin motor domain-containing protein)
- fln-1 (Calponin-homology (CH) domain-containing protein;FiLamiN (actin binding protein) homolog)
- cav-1 (Caveolin;Caveolin-1)
- act-2 (Actin-2)
- mlp-1 (Cysteine-rich protein 1)
- mlc-5 (Myosin-2 essential light chain)
- aakg-1 (CBS domain-containing protein)
- jph-1 (Junctophilin-1)

Disease: familial hypertrophic cardiomyopathy
A hypertrophic cardiomyopathy that is characterized by thickening of the heart muscle and has material basis in autosomal dominant inheritance of one or more gene mutations.
Identifier: DOID:0080326
Synonyms: familial asymmetric septal hypertrophy; familial hypertrophic cardiomyopathies; familial ventricular hypertrophy; hereditary ventricular hypertrophies; hereditary ventricular hypertrophy; obstructive asymmetric septal hypertrophy
Parent terms: is a hypertrophic cardiomyopathy; is a genetic disease
Child terms with annotated genes: hypertrophic cardiomyopathy 1 (6); hypertrophic cardiomyopathy 2 (4); hypertrophic cardiomyopathy 3 (1); hypertrophic cardiomyopathy 6 (1); hypertrophic cardiomyopathy 7 (4); hypertrophic cardiomyopathy 8 (1); hypertrophic cardiomyopathy 9 (2); hypertrophic cardiomyopathy 10 (2); hypertrophic cardiomyopathy 11 (3); hypertrophic cardiomyopathy 12 (1); hypertrophic cardiomyopathy 14 (4); hypertrophic cardiomyopathy 15 (1); hypertrophic cardiomyopathy 17 (1); hypertrophic cardiomyopathy 26 (1); autosomal dominant nonsyndromic deafness 22 (2)
